Organism: Homo sapiens
Source: Probes & Drugs

Targets (4):
- AXL (AXL receptor tyrosine kinase): biochemical pActivity 6.05
- MERTK (MER proto-oncogene, tyrosine kinase): biochemical pActivity 5.64
- MET (MET proto-oncogene, receptor tyrosine kinase): biochemical pActivity 8.7
- TYRO3 (TYRO3 protein tyrosine kinase): biochemical pActivity 5.22

Compound: PF-07265807
